# decreased mature 18S rRNA level

Organism: Schizosaccharomyces pombe
Source: PomBase single-locus phenotype annotations

A cell phenotype observed in the vegetative growth phase of the life cycle in which the amount of 18S ribosomal RNA measured in a cell is lower than normal.

Genes whose perturbation gives this phenotype (6):
- ani1 (FKBP-type peptidyl-prolyl cis-trans isomerase): ani1delta (deletion, transcript expression level) PMID:36423630
- tor2 (TORC1 serine/threonine protein kinase Tor2): tor2-L2048S (amino_acid_mutation, Not assayed or wild type, transcript expression level) PMID:37913773
- gar2 (nucleolin): gar2delta (deletion, cell growth assay) PMID:9693363; gar2::ura4+ (disruption, transcript expression level) PMID:7596817; gar2-S50A (amino_acid_mutation, Not assayed or wild type, transcript expression level) PMID:9211981
- grn1 (GTPase Grn1): grn1delta (deletion, cell growth assay) PMID:16251348
- nuc1 (DNA-directed RNA polymerase I core subunit Nuc1): nuc1-632 (unknown, Not assayed or wild type, transcript expression level) PMID:37913773
- mis3 (rRNA-processing protein Mis3): mis3-224 (amino_acid_mutation, Not assayed or wild type, transcript expression level) PMID:10947840

Identifier: FYPO:0003694
Synonyms: decreased mature 18S rRNA level during vegetative growth; decreased mature 18S rRNA transcript level; reduced mature 18S rRNA level
Parent terms: is a decreased RNA level during vegetative growth; is a altered rRNA or precursor level
